# Aberrant subclavian artery

Organism: Homo sapiens
Source: Enrichr library Rare Diseases AutoRIF ARCHS4 Predictions
Set type: genes associated with a disease
Resource: https://amp.pharm.mssm.edu/geneshot/

Genes (200):
ADAM11, ATN1, SYNGR1, NR5A1, CDC42BPB, SLC25A23, FAM168A, RIMS3, MAP4, KCNJ10, LRP4, RP5-1187M17.10, RTKN, PLEKHB1, DYNLL2, DHCR7, ABL1, SBF1, RAP1GAP, LGI3, QKI, MAPK8IP1, SPTAN1, PLCG1, AIF1L,
YWHAG, SREBF2, GNL1, PPP2R1A, LMTK3, FMNL2, CLSTN3, ALDH4A1, CDC42EP4, DDB1, CYP11B1, PHYHIP, FAIM2, CELSR2, SERPINA5, NOMO1, WASF3, ACAP3, ADORA1, CDK16, KIF5A, PTMS, BOK, AARS1, PPFIA3,
B4GALNT4, POR, EPB41L1, SCD5, SCARB1, BCL2L2, GPT2, LRP3, SCRN1, ZCCHC24, DYNC1H1, MEGF8, ATP1A3, MAP3K10, DIRAS1, LRRC8A, SEPTIN8, PRRC2A, TAOK2, AGAP1, RHOB, CADM3, SLC22A17, FBXL19, PLEKHG5,
ADGRL1, LYNX1, PC, CTIF, ATP1B2, CADM4, ADGRB2, NFE2L1, ABCA2, GALNT17, PDZD4, GDI1, NDRG4, ARHGAP35, SCAP, DNM1, RIMS4, SMIM10L2A, KIF1B, THRA, SORT1, TNPO2, ACSS3, TMEM151B, KLHDC3,
ILF3, PCDHGC3, NLGN2, PEG3, DHCR24, MTSS2, PHLDB1, GTF2IP4, NXPH3, PKP4, MTURN, GABBR1, ZC3H7B, FAM171A1, PLXNB3, SPTBN4, FADS2, MAP1A, GLUD1, SMARCA1, ATP1A2, SLC23A2, PAQR6, PPFIA4, NCDN,
CLIP2, GRAMD1B, HS6ST1, ARHGEF25, LAMB2, B3GAT1, TPPP, NRXN2, PRKCZ, KCNJ9, KIF1A, KCTD2, NACC2, DAAM2, PTPRS, KCNQ2, CYP17A1, TUBB4A, DNAJC6, PKD1, BRSK1, KLC2, ATRN, CKB, GPC1,
SLC12A4, LLGL1, SMG5, SEPTIN2, MTCL2, CYP11A1, C4A, STX1B, UBFD1, CPLX2, DCTN1, ZNF358, SEPTIN5, SPTBN2, CLIP3, C4B, SEPTIN4, DAB2IP, NCS1, CSNK1E, DLG4, SKI, GTF3C1, ASAP3, GPRC5B,
USP22, DNAJB2, FAM168B, ASPNAT, PRRC2B, LSS, USP5, OLFM2, MAPRE3, HCN2, AP2B1, DGCR2, SYT11, IGSF8, CHST3, DAG1, NDRG2, FAM131B, OBSL1, ARHGAP21, GGT7, EPB41L2, STK25, SPTBN1, ARHGEF4
